Gene set: EN
Species: Homo sapiens
Database: Harmonizome dataset Sanger Dependency Map Cancer Cell Line Proteomics
Description: cell line derived from Endometrial Carcinoma Tumour (Cell Model Passports, SIDM01045)
Link: https://cellmodelpassports.sanger.ac.uk/passports/SIDM01045
Set type: cell line
Association: gene-cell line associations by differential expression of genes across cell lines
Measurement: protein expression by mass spectrometry

Higher abundance (99):
AIFM1 HTRA2 KRAS SCARB2 SLC38A2 VTN PAM16 CALD1 LOC646626 C1orf35 BPGM KNG1 MED17 NOM1 RRP1B MLF2 RIF1 SPATS2L TXNDC12 NOL7 IRF3 PTDSS2 HSP90B1 HMGN4 PSIP1
AFG2B RBM17 RBM28 PRAF2 PIEZO1 WTAP SEZ6L2 NENF SLC27A1 LOC100653005 NOC3L GCSH MDC1 SKIC3 XPR1 CAAP1 CES2 PHYH SOX17 CHD7 LINC01205 HOOK1 NOP58 ARG2 SCAF11
LOC442389 S100A13 RBM34 GBA1 FBL QPRT TIMCC MPHOSPH10 CNPY2 HINT2 EPB41L2 TNFAIP2 TP53BP1 NHP2 PET117 NUP98 CRELD2 SASS6 BCLAF1 RCN2 AKT1S1 USP48 LOC105373961 PLCH1 WDR33
TBC1D13 HYOU1 PWP1 SPTY2D1 TPR BRCC3 KRI1 PPIL2 PTPRS SLIRP FIP1L1 THOC3 AGPAT1 MANF ATG9A NUP43 LRPPRC CSTF2 HNRNPA3 RRP9 KRR1 LONP1 AGPS POLA1

Lower abundance (99):
ADD3 ANXA1 AP3D1 APPL1 ARF6 ASCC2 ATF2 BKGD C8orf33 C8orf88 CAB39 CANT1 CAPN5 CAV1 CDK5RAP1 CEP104 CIROZ CLASRP COG6 CRBN CTNNB1 CTSC DBR1 DHX36 DNAJB11
EXOC2 FBXO30 FNBP1L FOXK1 FTSJ1 FXR2 GLA GMEB2 GTF3C4 HCLS1 HNRNPUL1 HRCT1 IFI16 IMPACT INPP5F IST1 JAK1 KIF5C KPNA3 LGALS3BP LOC100421265 LTN1 LYRM2 MAOB MAP2K4
MROH6 MRPS6 MTND2P3 MYO5A NBN NT5DC3 NTM OXCT1 PALM2AKAP2 PAX8 PDF PDS5B PGM2 PHC2 POLE PREPL PYGO2 RAB1B RAB34 RALA RBMS1 RFT1 RPE RTN1 SIRT6
SIX4 SLC9D1 SMARCA4 SMARCC1 SRP19 SRP54 STAG1 STAM SULT1A1 TMEM179B TOMM70 TPP1 TRAJ9 TXNDC15 UBE3C UBXN2A VPS26B VWA5B2 WDR55 WDR81 ZDHHC5 ZFP91 ZMYM2 ZNF671
